Organism: Homo sapiens
Source: Enrichr library Elsevier Pathway Collection
Set type: genes taking part in a curated pathway
Resource: http://www.transgene.ru/disease-pathways/

Genes (71):
AKT1, APAF1, ATRX, BAD, BAX, BCL2, BCL2L1, BRAF, BRCA1, BRCA2, CASP3, CASP9, CDK2, CDK4, CDK6, CDKN1B, CDKN2C, CTNNB1, CYCS, DAXX, E2F1, EGF, EGFR, ERBB2, ERBB3,
ERBB4, FOS, GRB2, HBEGF, HRAS, IGF1, IGF1R, IGF2, INS, IRS1, JUN, JUND, KRAS, LEF1, MAP2K1, MAP2K2, MAP2K7, MAP3K5, MAPK1, MAPK10, MAPK3, MAPK8, MAPK9, MEN1, MTOR,
MYC, NRG1, PDPK1, PIK3CA, PIK3R1, RAD51, RB1, SHC1, SMAD2, SMAD3, SMAD4, SOS1, SP1, SRC, TCF4, TGFA, TGFB1, TGFB2, TGFB3, TGFBR1, TGFBR2

Gene set: Pancreatic Neuroendocrine Tumors
